Organism: Homo sapiens
Source: Gene Ontology annotations
Aspect: biological process
Evidence codes: IEA electronic annotation

Genes annotated directly (1):
- NPPC (natriuretic peptide C): involved in, IEA

GO term: multicellular organismal locomotion
Locomotion in a multicellular organism, i.e. self-propelled movement of a multicellular organism from one location to another.
Identifier: GO:0071965
Parent terms: is a locomotion; is a multicellular organismal movement
